Insr
Mus musculus, miEAA, miRTarBase mature

microRNAs (7):
- mmu-miR-297a-5p
- mmu-miR-34b-5p
- mmu-miR-466d-5p
- mmu-miR-466i-5p
- mmu-miR-466k
- mmu-miR-466l-5p
- mmu-miR-96-3p
